# renal potassium excretion

Organism: Homo sapiens
Source: Gene Ontology annotations
Aspect: biological process
Evidence codes: IEA electronic annotation; ISS sequence or structural similarity

The elimination of potassium ions from peritubular capillaries (or surrounding hemolymph in invertebrates) into the renal tubules to be incorporated subsequently into the urine.

Genes annotated directly (1):
- CLN3 (CLN3 lysosomal/endosomal transmembrane protein, battenin): involved in, ISS; IEA

Identifier: GO:0036359
Synonyms: renal K(+) excretion; renal K+ elimination; renal potassium ion excretion
Parent terms: is a renal tubular secretion
